Structure: main olfactory bulb prospective granule cell layer
Species: Mus musculus
Database: Alliance of Genome Resources curated wild-type expression
Identifier: EMAPA:36599
Parent terms: is a main olfactory bulb layer
Aspect: anatomical structure

Genes expressed here (35):
- Sema4f (sema domain, immunoglobulin domain (Ig), TM domain, and short cytoplasmic domain): (TS24, RNA in situ) PMID:21945643; (TS26, RNA in situ) PMID:21945643
- Tshz1 (teashirt zinc finger family member 1): (TS26, knock-in reporter) PMID:24487590
- Srgap3 (SLIT-ROBO Rho GTPase activating protein 3): (TS24, RNA in situ) PMID:19137586
- Ncan (neurocan): (TS26, immunohistochemistry) PMID:10861539
- Rgmb (repulsive guidance molecule family member B): (TS24, RNA in situ) PMID:23457482
- Rgma (repulsive guidance molecule family member A): (TS24, RNA in situ) PMID:23457482
- Dmrta2 (doublesex and mab-3 related transcription factor like family A2): (TS26, RNA in situ) PMID:41630050
- Sall3 (spalt like transcription factor 3): (TS25, RNA in situ) PMID:18260139
- Unc5c (unc-5 netrin receptor C): (TS24, RNA in situ) PMID:23457482
- Unc5d (unc-5 netrin receptor D): (TS24, RNA in situ) PMID:23457482
- Ntm (neurotrimin): (TS24, RNA in situ) PMID:34599206
- Neo1 (neogenin): (TS24, RNA in situ) PMID:23457482
- Ntn1 (netrin 1): (TS26, RNA in situ) PMID:21545793
- Lingo1 (leucine rich repeat and Ig domain containing 1): (TS24, immunohistochemistry) PMID:18186492
- Rbfox3 (RNA binding protein, fox-1 homolog (C. elegans) 3): (TS25, immunohistochemistry) PMID:12629181
- Ube2e1 (ubiquitin-conjugating enzyme E2E 1): (TS24, RNA in situ) PMID:22783725
- Sox4os: (TS25, RNA in situ) PMID:26802803
- Unc5b (unc-5 netrin receptor B): (TS24, RNA in situ) PMID:23457482
- Ptprz1 (protein tyrosine phosphatase receptor type Z, polypeptide 1): (TS26, immunohistochemistry) PMID:10861539
- Emx1 (empty spiracles homeobox 1): (TS24, immunohistochemistry) PMID:8843394
- Epha5 (Eph receptor A5): (TS25, RNA in situ) PMID:9221918
- Plxna3 (plexin A3): (TS24, RNA in situ) PMID:11241833
- Snca (synuclein, alpha): (TS24, immunohistochemistry) PMID:19885730; (TS26, immunohistochemistry) PMID:19885730
- Negr1 (neuronal growth regulator 1): (TS24, RNA in situ) PMID:34599206
- Unc5a (unc-5 netrin receptor A): (TS24, RNA in situ) PMID:23457482
- Cul5 (cullin 5): (TS26, knock-in reporter) PMID:30269386; (TS24, knock-in reporter) PMID:30269386
- Gad1 (glutamate decarboxylase 1): (TS25, RNA in situ) PMID:12629181
- Plxna2 (plexin A2): (TS24, RNA in situ) PMID:11241833
- Slc12a5 (solute carrier family 12, member 5): (TS26, RNA in situ) PMID:14648690
- Iglon5 (IgLON family member 5): (TS24, RNA in situ) PMID:34599206
- Ascl1 (achaete-scute family bHLH transcription factor 1): (TS25, RNA in situ) PMID:12629181
- Inpp5f (inositol polyphosphate-5-phosphatase F): (TS26, RNA in situ) PMID:21424340; (TS25, RNA in situ) PMID:21424340
- Efna5 (ephrin A5): (TS26, immunohistochemistry) PMID:20738842; (TS24, immunohistochemistry) PMID:20738842
- Srgap1 (SLIT-ROBO Rho GTPase activating protein 1): (TS24, RNA in situ) PMID:19137586
- Etv1 (ets variant 1): (TS26, immunohistochemistry) PMID:14627641
